negative regulation of cardiac muscle cell differentiation
Homo sapiens, Gene Ontology annotations

Any process that stops, prevents or reduces the frequency, rate or extent of cardiac muscle cell differentiation.

Identifier: GO:2000726
Synonyms: negative regulation of cardiomyocyte differentiation
Parent terms: is a negative regulation of striated muscle cell differentiation; is a negative regulation of cardiocyte differentiation; is a regulation of cardiac muscle cell differentiation
Regulates: negatively regulates cardiac muscle cell differentiation
Child terms with annotated genes: negative regulation of cardiac myofibril assembly (1)
Aspect: biological process
Evidence codes: IDA direct assay; IEA electronic annotation; IGI genetic interaction; IMP mutant phenotype; ISS sequence or structural similarity

Genes annotated directly (9):
- FZD7 (frizzled class receptor 7): involved in, IGI with FRS2 PMID:23939491
- DKK1 (dickkopf Wnt signaling pathway inhibitor 1): involved in, IDA PMID:20559569
- MIR590 (microRNA 590): involved in, IDA PMID:25163461
- DLL1 (delta like canonical Notch ligand 1): involved in, IEA
- MIR200B (microRNA 200b): involved in, ISS
- BMP2 (bone morphogenetic protein 2): involved in, IDA PMID:18545679
- SOX6 (SRY-box transcription factor 6): involved in, IMP PMID:20081117
- FRS2 (fibroblast growth factor receptor substrate 2): involved in, IGI with FZD7 PMID:23939491
- MIR222 (microRNA 222): involved in, ISS

Further genes annotated to more specific terms (1):
SMAD4
